ABpraaap
Caenorhabditis elegans, WormBase anatomy annotations

embryonic cell

Identifier: WBbt:0006534
Parent terms: is a embryonic cell

Genes expressed here (6):
- hlh-2 (Helix-loop-helix protein hlh-2): WBPaper00002826
- egl-18 (Putative transcription factor egl-18): WBPaper00004833
- ten-1 (EGF-like domain-containing protein;Teneurin-1;Tox-GHH domain-containing protein): WBPaper00025239
- pes-1 (Forkhead box protein pes-1): WBPaper00001926
- elt-6 (Transcription factor elt-6): WBPaper00004833
- hcp-3 (Histone H3-like centromeric protein hcp-3): uncertain, WBPaper00005281

Genes expressed here: WBPaper00040986 (28):
swsn-7, sdc-2, sup-37, cnd-1, sdz-28, sma-9, tlp-1, R144.3, B0310.2, lin-1, ceh-21, fkh-4, ZK185.1, hmg-1.2, attf-2, F16B12.6, mep-1, mml-1, aptf-4, glp-1, egl-27, lsy-27, nfyb-1, isw-1, lin-13,
die-1, tbx-11, T22C8.3
